Disease: retinitis pigmentosa 83
Species: Rattus norvegicus
Database: Alliance of Genome Resources disease annotations
Description: A retinitis pigmentosa characterized by onset of night blindness in the first decade of life, decreased central vision in the second decade of life, and retinal degeneration that has material basis in heterozygous mutation in ARL3 on chromosome 10q24.32.
Identifier: DOID:0112140
Synonyms: RP83
Parent terms: is a autosomal dominant disease; is a retinitis pigmentosa
Evidence codes: IEA electronic annotation

Associated genes (1):
- Arl3 (ARF like GTPase 3): implicated via orthology, IEA based on ARL3 (Hsa)
